# TFF3

Organism: Homo sapiens
Source: Harmonizome dataset Pathway Commons Protein-Protein Interactions
Set type: interacting protein
Association: protein-protein associations from low-throughput or high-throughput protein-protein interaction data
Measurement: association by data aggregation

trefoil factor 3 (intestinal). Members of the trefoil family are characterized by having at least one copy of the trefoil motif, a 40-amino acid domain that contains three conserved disulfides. They are stable secretory proteins expressed in gastrointestinal mucosa. Their functions are not defined, but they may protect the mucosa from insults, stabilize the mucus layer and affect healing of the epithelium. This gene is expressed in goblet cells of the intestines and colon. This gene and two other related trefoil family member genes are found in a cluster on chromosome 21. [provided by RefSeq, Jul 2008] (NCBI Entrez Gene Database, 7033)

Genes (1):
- TCF3 (transcription factor 3)

Link: http://www.ncbi.nlm.nih.gov/gene/7033
